Plasmodium cynomolgi strain Berok: curated Gene Ontology annotations
Source: UniProt-GOA
Evidence codes: ISS sequence or structural similarity

cytoplasm (cellular component, GO:0005737)
- CSP (Circumsporozoite protein): located in, ISS

plasma membrane (cellular component, GO:0005886)
- CSP: located in, ISS
